Organism: Sus scrofa
Source: Gene Ontology annotations
Aspect: biological process
Evidence codes: IEA electronic annotation

Genes annotated directly (2):
- SOAT1 (sterol O-acyltransferase 1): involved in, IEA
- WNT5A (Wnt family member 5A): involved in, IEA

GO term: macrophage derived foam cell differentiation
The process in which a monocyte acquires the specialized features of a foam cell. A foam cell is a type of cell containing lipids in small vacuoles and typically seen in atherosclerotic lesions, as well as other conditions.
Identifier: GO:0010742
Parent terms: is a foam cell differentiation
